Curated Gene Ontology annotations of one organism
Evidence codes: EXP inferred from experiment; IDA direct assay; ISS sequence or structural similarity

ATP hydrolysis activity (molecular function, GO:0016887)
- AC (Actin): enables, ISS

FAD binding (molecular function, GO:0071949)
- HOX (Hexose oxidase): enables, IDA PMID:9111074

beta-D-glucose oxidase activity (molecular function, GO:0046562)
- HOX: enables, EXP PMID:9111074

copper ion binding (molecular function, GO:0005507)
- HOX: enables, IDA PMID:9111074

cytochrome-c oxidase activity (molecular function, GO:0004129)
- COX3 (Cytochrome c oxidase subunit 3): enables, ISS
- COX2 (Cytochrome c oxidase subunit 2): enables, ISS
- COX1 (Cytochrome c oxidase subunit 1): enables, ISS

hexose oxidase activity (molecular function, GO:0047979)
- HOX: enables, IDA PMID:9111074

protein homodimerization activity (molecular function, GO:0042803)
- HOX: enables, IDA PMID:9111074

mitochondrial inner membrane (cellular component, GO:0005743)
- MT-CYB (Cytochrome b): located in, ISS
- COX3: located in, ISS
- COX2: located in, ISS
- COX1: located in, ISS

Organism: Chondrus crispus
